Organism: Homo sapiens
Source: miEAA, miRTarBase mature

microRNAs (11):
- hsa-miR-2355-5p
- hsa-miR-4712-5p
- hsa-miR-770-5p
- hsa-let-7c-3p
- hsa-miR-493-5p
- hsa-miR-5701
- hsa-miR-633
- hsa-miR-1278
- hsa-let-7a-2-3p
- hsa-let-7g-3p
- hsa-miR-3606-5p

microRNA set: TOP1MT
